# translation release factor activity

Organism: Danio rerio
Source: Gene Ontology annotations
Aspect: molecular function
Evidence codes: IEA electronic annotation

Involved in catalyzing the release of a nascent polypeptide chain from a ribosome.

Genes annotated directly: enables, IEA (5):
etf1b mrpl58 mtrf1 mtrf1l mtrfr

Identifier: GO:0003747
Parent terms: is a translation termination factor activity
Child terms with annotated genes: translation release factor activity, codon specific (1); translation release factor activity, codon nonspecific (1)
